Gene list: neurotransmitter metabolic process
Species: Homo sapiens
Database: Harmonizome dataset GO Biological Process Annotations 2015
Description: The chemical reactions and pathways involving neurotransmitters, any of a group of substances that are released on excitation from the axon terminal of a presynaptic neuron of the central or peripheral nervous system and travel across the synaptic cleft to either excite or inhibit the target cell. (Gene Ontology, GO_0042133)
Link: http://amigo.geneontology.org/amigo/term/GO:0042133
Set type: biological process

Genes (26):
- SLC6A3 (solute carrier family 6 member 3)
- NAALAD2 (N-acetylated alpha-linked acidic dipeptidase 2)
- DAGLB (diacylglycerol lipase beta)
- ALDH9A1 (aldehyde dehydrogenase 9 family member A1)
- SLC22A2 (solute carrier family 22 member 2)
- MAOA (monoamine oxidase A)
- GAD2 (glutamate decarboxylase 2)
- ABAT (4-aminobutyrate aminotransferase)
- PAH (phenylalanine hydroxylase)
- CLN3 (CLN3 lysosomal/endosomal transmembrane protein, battenin)
- GAD1 (glutamate decarboxylase 1)
- CACNA1A (calcium voltage-gated channel subunit alpha1 A)
- SLC5A7 (solute carrier family 5 member 7)
- NOS1 (nitric oxide synthase 1)
- SLC44A4 (solute carrier family 44 member 4)
- LRTOMT (leucine rich transmembrane and O-methyltransferase domain containing)
- ALDH5A1 (aldehyde dehydrogenase 5 family member A1)
- PRIMA1 (proline rich membrane anchor 1)
- CHAT (choline O-acetyltransferase)
- COMT (catechol-O-methyltransferase)
- ACHE (acetylcholinesterase (Yt blood group))
- GCHFR (GTP cyclohydrolase I feedback regulator)
- TH (tyrosine hydroxylase)
- COLQ (collagen like tail subunit of asymmetric acetylcholinesterase)
- DAGLA (diacylglycerol lipase alpha)
- ALDH2 (aldehyde dehydrogenase 2 family member)
